GO term: IMP dehydrogenase activity
Species: Candida parapsilosis CDC317
Database: Gene Ontology annotations
Description: Catalysis of the reaction: inosine 5'-phosphate + NAD+ + H2O = xanthosine 5'-phosphate + NADH + H+.
Identifier: GO:0003938
Parent terms: is a oxidoreductase activity, acting on the CH-OH group of donors, NAD or NADP as acceptor
Aspect: molecular function
Evidence codes: IEA electronic annotation

Genes annotated directly (1):
- IMH3 (IMP dehydrogenase): enables, IEA
